Decreased Interleukin-12B Secretion MP:0008670
Mus musculus, Enrichr library MGI Mammalian Phenotype Level 4 2024

Set type: genes associated with a phenotype
Resource: http://www.informatics.jax.org/

Genes (18):
CCL13, Clec4n, Fcer1g, Ifngr1, Ikbkg, Irak4, Lgmn, Mavs, Myd88, Slc15a4, Ticam1, Tirap, Tlr2, Tlr5, Tlr7, Tlr9, Tnip1, Unc93b1
